GO term: cysteine desulfurase activity
Species: Candida albicans SC5314
Database: Gene Ontology annotations
Description: Catalysis of the reaction: L-cysteine + [enzyme]-cysteine = L-alanine + [enzyme]-S-sulfanylcysteine.
Identifier: GO:0031071
Parent terms: is a sulfurtransferase activity
Aspect: molecular function
Evidence codes: IBA biological aspect of ancestor

Genes annotated directly (1):
- SPL1 (Spl1p): enables, IBA
